Mit Family Translocation Renal Cell Carcinoma
Homo sapiens, Harmonizome dataset DisGeNET Gene-Disease Associations

Link: https://www.disgenet.org/browser/0/1/0/C4518356
Set type: disease
Association: gene-disease associations curated from genetic association studies
Measurement: genetic association by data aggregation from genome-wide association and other genetic association studies

Genes (32):
MUC1, APH1A, ANGPTL2, VEGFA, VCL, SFPQ, PIK3CG, COG8, PIK3CA, SMARCB1, PIK3CD, CD274, ASPSCR1, MITF, CA9, CLTC, EIF4EBP1, FOXP3, TFE3, AKT1, PIK3CB, MTOR, PRCC, TMED6, TFEB,
ETFA, GPNMB, ALK, CTSK, NONO, IGFBP7, ELOC
